Organism: Homo sapiens
Source: Rat Genome Database disease ontology annotations
Evidence codes: IAGP association of genotype and phenotype

Genes annotated directly (2):
- BRPF1 (bromodomain and PHD finger containing 1): IAGP from ClinVar; IAGP from OMIM; IAGP from ClinVar PMID:25741868; 3 more
- RPL10L (ribosomal protein L10 like): IAGP from ClinVar

Disease: Intellectual Developmental Disorder with Dysmorphic Facies and Ptosis
An autosomal dominant neurodevelopmental disorder characterized by delayed psychomotor development, intellectual disability, delayed language, and dysmorphic facial features, most notably ptosis/blepharophimosis. (OMIM)
Identifier: DOID:9008892
Synonyms: BRPF1-related condition; IDDDFP
Parent terms: is a ptosis; is a blepharophimosis; is a intellectual disability; is a Facies; is a Psychomotor Disorders; is a Craniofacial Abnormalities
